mmu-miR-18b-5p (part 2 of 2)
Mus musculus, DIANA-TarBase v9

Targets supported by HITS-CLIP, continued:
Septin11, Rpl15, Pnn, Nup58, Zc3h7a, Uqcrc2, Prdm4, Zmym2, Crebrf, Man2a1, Casd1, Fbxo30, Dhx15, Carmil2, Sike1, Lats1, Jrkl, Plxna1, Ifitm2, Sigirr, Tars3, Fbxo8, Tmem50b, Dhdds, Gfm2,
Carmil1, Map2k3, Mkrn2, Cybc1, Itgb1, Arid5a, Nae1, Kcnk5, Umps, Ly6a, Rps3, Hnrnph2, Snip1, Pias4, Braf, Rabggtb, Apaf1, Fsbp, Kpnb1, Cyb561d1, A930004D18Rik, Srpk1, Wee1, Bcl2l1, Steep1,
Abcg2, St8sia1, Gcfc2, Edem2, Tor1aip2, Nek4, Trp53, Aff1, Arhgap35, Zfp943, Ddx17, Atf6, Mapkbp1, Tmem127, Ivns1abp, Kansl1, Gpr132, Lin54, Gcnt1, Arid4a, Yipf6, Ankrd13a, Ubn2, Csf1, Acer3,
Mims1, Plcl1, Adam1a, Fcho2, Slc25a17, Timm29, Ndufb2, Smtnl2, Rnf111, Ythdf1, Sharpin, Atg7, Trmt1l, Pmpca, Uri1, Selenos, Ctps1, Mycbp, Stk38l, Ttc33, Aar2, Nom1, Nucks1, Prc1, Srrm2,
Dstyk, Ddx10, Gm28635, Itgb7, Atp11a, Pdpk1, Wapl, Lonp2, Zbtb7b, Fkbp15, Sars1, Cotl1, Map2k1, Smg6, Arap2, Hps1, Fbxo22, Ndufa7, Rab11fip1, Atf7, Gon4l, B230219D22Rik, Rasgef1a, Smarcc1, Oard1,
Spring1, Chst14, Fundc2, Fam168b, Fbxw7, Zfp236, Irgm2, Siah1a, Itsn2, Etfdh, Msantd4, Stil, Narf, Tmem39a, Naa50, Acvr1, Ppp4r3b, Ankrd49, Txndc5, Aak1, Bet1, Lpin1, Trim30d, Pigs, Supt16,
Ube3b, Reep1, Notch1, Syngr2, Fyco1, Mgll, Cdv3, Myadm, Adnp, Galnt12, Wbp2, Slf1, Dusp11, AU040320, Rnf152, Ankrd50, Cep76, Rabif, Hapstr1, Prdx1, Ado, Il4ra, Xbp1, Fyb1, Gnb2,
Ecpas, Ssr1, Adam9, Afg3l2, Paqr8, Mki67, Pmpcb, Top1, Zmym5, Utp4, Shoc2, Tbc1d7, Cd2ap, Zdhhc1, Zyx, Arl2bp, Armcx2, Maf, Abcc5, Ubqln2, Dcun1d4, Ptpn3, Ext2, Themis, Zfp707,
Wars1, Mre11a, Rnf31, Amd1, Cd101, Cbx4, Rai1, Dnmt3a, Ppm1g, Agtrap, Gnl1, Rragc, Zfp827, Btaf1, Lbh, Epc1, Plk2, Acad8, Naa35, Patz1, Gabpb1, U2af2, Foxk1, Rpf2, Trpm7,
Rrm1, Nav1, Ccnd3, Ipo9, Ski, Pigf, Azi2, Neurl1b, Rps6ka4, Tnpo3, Kdm4c, Trim28, Egr2, Abi1, Crybg3, Tnks, Tmem39b, Ripk3, Mtmr4, Miga1, Tasor2, Isca1, Mbnl3, Lpxn, Pdik1l,
Ap4b1, Elmod2, Dusp16, Ubl3, Dhcr24, Scd2, Herc4, Selenof, Chtop, Cdca3, Dicer1, Btbd7, Ugcg, Lrrc8a, Rab11fip2, Sh3bgrl, Hspa9, Snx9, Sack1g, Commd10, Rasal3, Paf1, Shprh, Ubn1, Grsf1,
Sirt4, Fam216a, Sart1, Asb8, Dtymk, Dcaf8, Lpp, Dynlt2b, Ttpal, Primpol, Zfp65, Iars2, Arhgap18, Zfp830, Ccnd2, Cstf2, Atl2, Stard7, Tec, Ap1m1, Ndor1, Glmn, Ccnt2, Polr3b, Tecpr2,
Haus3, Atp6v0e, Pogz, Pcmtd1, Ttk, Arl5a, Slc2a1, Heatr1, Ipo11, Slc37a3, Atp8b4, Podnl1, R3hdm1, Setx, Gbp2b, Agk, Nrp2, Lmln, Ncapg, Sh2b1, Kif1b, Cep128, Dpp9, Mis18bp1, Pde4b,
Mmgt1, Arhgef12, Dgke, Lrch3, Yeats2, Cand1, Plxnb2, Jak1, Glod4, Rangap1, B4galt5, Glud1, Lmtk2, Csnk2a1-ps3, Tox4, Lcorl, Rnf103, Wipf1, Hint2, Klhdc2, Tmem69, Pcmt1, Epg5, Tmf1, Tob2,
Ubtd2, Esyt2, Atosa, Ifih1, Frs2, Lef1, Rps4x, Tcf4, Nmt2, Izumo1r, Tfip11, Nrn1, Slc9a7, Virma, Mccc1, Cd22, Sqstm1, Med12l, Zc3h18, Tnfsf10, Actr10, Poglut3, Pdk3, Kdm1a, Inafm2,
Spats2, Mfap3, Cc2d1b, Otud1, Sdhd, Slc23a2, Pip5k1a, Tipin, Babam2, Rtcb, Hnrnpa0, Stk38, Gatad2a, Rbm27, Tmem131l, Kansl1l, Paip2, Fosl2, Ppp2ca, Pfkp, Usp33, Gps1, Extl2, A630001G21Rik, Tsg101,
Pfkfb3, Dnajc5, Tbcel, Sugt1, Il7r, Scn9a, Slc30a9, Camta1, Fam3c, Sdcbp, A430033K04Rik, Exosc10, Malsu1, Itgal, Zmym3, Copg2, Tmem64, Plrg1, Ap2a2, Zbtb35, Slc12a6, Cic, Dhx58, Ankrd23, Polrmt,
Tspan5, Smim14, Dcaf13, Me2, Smpdl3a, Apeh, Scoc, Mtrr, Zfp322a, Trmt10c, Ago4, Akna, Wasl, Nedd4l, Ints13, Prmt1, Sipa1, Sorl1, Pknox1, Ppp4r1, Nfkb2, Purb, Glipr2, Dennd1c, Hnrnpk,
Lrp8, Tmod3, Yipf4, Csrp1, Rab12, Per2, Wdr48, Zfp36l2, Lat, Zfp677, Tcf25, Foxk2, Akap11, Zfp746, Cdca4, Pvr, Wdr81, Fosb, Dnajc24, Sgpp1, Irak4, Slc31a1, Tle4, Morc3, Pard6b,
Ppp1r8, Ctps2, Sptbn1, Ogfod2, Nvl, Fam222b, Arnt, Ddx23, Srsf6, Gigyf1, Brd9, Syt11, Ubxn7, Edem1, Tuba4a, Tet3, Med17, Rbm12, Cds2, Phc2, Rtf2, Shq1, Med21, Pgam5, Ap3d1,
Rlf, Zfp141, Trmo, Dclk2, Trmt6, Mbtps1, Lrrc41, Derpc, Poldip3, Gon7, Cct8, Fbxl20, Sh3bp5, Akirin1, Khsrp, Suv39h2, Zfc3h1, E2f1, Lin7c, Klf13, Cdkn1a, Ern1, Nek1, Snx8, Afdn,
Clcc1, Ppp4r3a, Bub1, Pygo2, Prkar2b, Mief1, Polr2b, Soat1, Cpsf2, Prkag2, Atf2, Cenpa, Orc3, Haus8, Usp31, Mocs3, Sash3, Bms1, Snx25, Ranbp9, Mettl14, Rps6kc1, Tmem63b, Rsbn1, Dido1,
Dennd1b, Map3k8, Tmed8, Phf20l1, Ell2, Ets1, Tent5c, Nfkbid, Zfr, Aff4, Nptn, Dr1, Rasl11b, Tspyl3, Peli1, Cep97, Paqr4, Pdhx, Plekha1, Cdin1, Klc2, Smg9, Ddx31, Sik1, Cfap97,
Oxsr1, Chml, Spcs2, Surf4, Stt3b, Slfn1, Zswim8, Nub1, Il2ra, Cul7, Tmem245, Ctsd, Ccr5, Mcf2l, Ddost, Fam117b, Rb1cc1, Psmd3, Nktr, Cd2, Xrn1, Coq9, Sptlc2, Nr6a1, Prpf4b,
Cox7a2, Socs6, Lamtor1, Rock2, Tbc1d17, Sema4d, Wdr89, Npepps, Trir, Fbxw11, Gnpnat1, Fnbp1l, Hid1, Ndel1, Gm20716, Elk3, Chfr, Ddit4, Fbxl5, Bard1, Sec23b, Zc4h2, Ska2, Pip4k2a, R3hcc1l,
Ppp6r3, Hmg20a, Phtf2, Tpst2, Gtf3a, Trim37, Tbc1d20, Knl1, Ankmy2, Drg1, Myo9b, Txndc9, Ppp1r12a, Bet1l, Cenpi, Gar1, Trp53bp2, Hipk2, Top2b, Exoc1, Cyrib, Slc5a3, Dipk2a, Scaf11, Bcl2l11,
Lrch1, Wdr44, S1pr2, Slc16a6, Pspc1, Kctd9, Srgap3, Taf4, Zmat3, Acp5, Nup205, Ddx20, Pola1, Clint1, Pou2f2, Sun2, Osbpl8, Tnip2, Smc6, Mrpl16, Trib1, Pcgf5, Amz2, Frmd8, Ttc9c,
Abi2, Klhl24, Snx4, Stard13, Tceanc2, Thy1, Senp7, Trappc1, Dennd4b, Ankrd13b, Gabpa, Pias1, Pygb, Tep1, Cdk6, Septin7, Itpa, Itgav, Nsd1, Ipo7, Arrb1, Ube2k, Xpnpep1, Serpinb6b, Hmga1,
Lekr1, Itpkb, Casp6, Acvr1b, Xpr1, Pdcd6, Afg2a, Igf2r, Gid4, Bpnt2, Ppp6r1, Prkdc, Ro60, Mllt10, Pin1, Mtx2, Cdc73, Rnf41, Dynlt3, Cul3, Vps13d, Mapre3, Yaf2, Mast2, Pask,
Git2, Dpp4, Psma1, Mtf2, Brf1, Srpra, Ahsa2, Ccng1, Hyal1, Smc4, Ppig, Xiap, Slc26a2, Tmem164, Sppl2a, Ppp1r3b, Sacs, Nisch, Zkscan17, Crlf3, Foxo3, Snx30, Cdc7, Snw1, Cert1,
Mapk14, Adam10, Gltp, Atosb, Cab39, Nceh1, Slc44a2, Cyld, Zfand3, Smc2, Pofut1, Flii, Tnfaip1, Nek3, Arid2, Kdm2b, Exosc8, Rc3h1, Enox2, Apobec3, Pnpo, Lrig1, Mtmr12, Ddx46, Abca1,
Acbd3, Golt1b, Psme4, Septin2, Tomm70a, Cacfd1, Cystm1, Cabcoco1, Gfod1, Mtpn, Metap1, Klhl20, Satb1, Prkag1, Rfxank, Rfwd3, Cdc25a, Zfp715, Mcm7, Zmiz2, Zrsr2, Erbin, Nkiras2, Prmt5, Tsc22d2,
Trim23, Rnf130, Snrpb, Cdk5rap3, Rabgap1, Pias2, Smchd1, Gbp7, Hif1an, Taok2, Med6, Thra, Dennd1a, Fbxo25, Adarb1, Crkl, R3hdm4, Iqsec1, Phldb1, Fbxo11, Gmppa, Polg, Jade3, Ezh2, Etv6,
Crem, Knstrn, Tmed7, Ccs, Tmem65, Pik3r1, Cyria, Dntt, Map3k11, Psap, Atp6v1h, Cenpe, Mpzl3, Guf1, Osbpl9, Pold1, Gfpt1, Prdx4, Rgs2, Klf2, Cspp1, Esyt1, Zmym4, Hipk3, Shcbp1,
Thop1, Zfp36, Cope, Arpc2, Nsun4, Wnk1, Ptrh2, Itprid2, Aifm1, Cldn4, Tent5a, Rad23b, Prpf40a, Dhx32, Mlf2, Mms19, Mysm1, Fam43a, Tmem170, Rap1gds1, Camk2n1, Mier1, Etnk1, Phf13, Suv39h1,
Hnrnpa3, Tmem263, Snrpd1, Rsrp1, Srrt, Vkorc1l1, Plxna3, Psmd2, Ints3, Tex10, Bdp1, Rab7, Rwdd4a, Mier3, Cbll1, Il10rb, Naa10, Stk26, Sec22b, Tmem170b, Kdm3b, Rnf114, Mrpl18, Sf3b3, Tceal9,
Grk6, Irf1, Cdk12, Zc3hav1, Skp2, Tbc1d8, Capzb, Eef1a1, Ube2d3, Lratd2, Dlgap5, Asah2, Fli1, Gm4353, Ints2, Hnrnpll, Pfkm, Thap2, Ocrl, Kremen2, Trp53i13, Ndufv3, Mylip, Jpt1, Dhx36,
Ier2, Xylt2, Sos1, Tbc1d9b, Cul5, Fam199x, Dipk1a, Pde4d, Phax, Tor1aip1, Ptpn21, Alg10, Itpr1, Rmp64, Trappc4, Gcn1, Copa, Orc2, Wdr82, Prrc2b, Cpe, Bdh1, Timm10b, Trmt2b, Zkscan8,
Ints10, Snrnp200, Slfn2, Rara, Vps53, Il21, Copg1, Tapbpl, Tnfsf11, Swt1, Zfp772, Klf7, Msn, Mxi1, Ranbp2, Cept1, Rack1, Qser1, Rnft1, Nemf, Tanc2, Tmem59, Slc48a1, Stim2, Hic2,
Nup50, Trak2, Arb2a, Yy1, Csnk1g3, Dot1l, Akap9, Cd82, Clns1a, Gtf2a1, Hectd1, Rrm2, Prrg1, Scd1, Trp53bp1, Triobp, Rnf4, Tln1, Pdxdc1, Zcchc2, E2f2, Ndufb7, Rras2, Brd4, Nf1,
Unc50, Socs3, Papolg, Vps41, Mbd5, Usp34, Fh1, Slc25a20, Casp8ap2, Rras, Kdm2a, Aqp11, Pik3ca, Trap1, Efr3a, Myc, Plscr3, Hacd3, Pfdn1, Ncoa2, Mvp, 1700010I14Rik, Gng12, Rbl2, Nr4a2,
Slc25a4, Tpcn1, Capsl, Bcl6, St3gal1, Zfp933, Itm2a, Vmp1, Dnaja2, Cnot2, Akirin2, Idh3b, Rce1, Vps26b, Sfxn3, Arid1b, Mrps17, Qki, Cuta, Cse1l, Aunip, Dip2a, Gpd1l, Ddi2, Atp5f1d,
Scyl2, Abhd13, Tdrd7, Akap10, Uba1, Eaf1, Clip1, Gosr1, Cggbp1, Lrp12, Rapgef2, Nsd2, Pigq, Itm2b, Slc35a2, S1pr1, Xpo1, Slco4a1, Thap12, Zfp60, Rock1, Tdp2, Nadk, Gtf3c3, Cd27,
Asxl2, Fmr1, Gmeb2, Cnot9, Usp25, Dcaf7, Tex261, Map3k4, Cux1, Ncstn, Ncoa6, Ripk2, Sec23ip, Zfp81, Srebf1, Apbb3, Tbccd1, Ppp2cb, Rnpepl1, Slc25a24, Bnip2, Pex11a, Nup107, Gtf2h2, Zfp687,
Zdhhc12, Med13, Ppp2r5c, Psd4, Txnrd1, Eif1ax, Cdk2, Desi2, Pip4p2, Ndc80, Cul2, Pcnx1, Smad2, Ddx42, Tnfrsf21, Larp1, Eps15, Gramd1a, Arl13b, Traf1, Aamp, Apc, Esf1, Gbe1, Tube1,
Fxr1, Asf1a, Fbxo10, Dhx16, Sesn1, Retreg1, Chd7, Eogt, Bbip1, Slc25a22, Fadd, Mapk1, Tcf12, Pnrc2, Cdc42, Mrpl51, Pcif1, Strada, Ndfip1, Itga4, Cdk5rap1, Dnaaf10, Slc30a7, Zbtb37, Polr2a,
Zcchc7, Ago2, Usp19, Epc2, Baz1a, Slamf6, Rab11fip3, Hdac1, Rev1, Cmss1, Atrx, Cxcr5, Arfgap1, Eif3m, Ndufs7, Cenpq, Gabarapl1, Snx17, Cnep1r1, Diaph1, Spcs3, Rpl4, Larp4b, C1qbp, Slc35a3,
Mlxip, Plekhm1, Nfat5, Tbrg1, Cnbp, Fam91a1, Slc18a2, Parp14, Ripor2, Scyl1, Hsd17b11, Stat4, Gpr171, Ckap5, Tgfbr1, Hipk1, Gtpbp1, Plekha7, Slc35b1, Tars1, Bcl2, Enc1, Pbk, Slc35e1, Tgds,
Rnf141, Klhl2, Zfhx2, Atp5f1c, Traf2, H3c6, Vbp1, Taf9b, Dnm1l, Smg1, Fos, Cap1, Slc38a9, Ttc3, Abhd18, Ubr1, Zbtb4, Srek1ip1, Usp14, Manf, Aktip, Pggt1b, Ifi27l2a, Ercc4, Txn1,
Acadvl, Nop2, Ipmk, Tmem209, Rpn2, Socs1, Hycc2, Mrpl38, Zfp207, Sanbr, Ubiad1, Actn4, Glipr1, Txnip, Cast, Ppp1r3e, H2-Ob, Fasn, Cd151, Atf7ip, Golga2, Zfp266, Rnf138, Nlrx1, Ptpa,
Ark2n, Rbm15, Sdad1, Strn3, Ppm1m, Rbbp4, Ralbp1, Nherf1, Mbd1, Ppp1r37, Ranbp6, Vrk1, Nfu1, Vgll4, Eif4h, Emc2, S1pr4, Vdac1, Wdr45, Plekha8, Ptcd3, Irs2, Dnajb9, Cep192, Jup,
Dhx40, Piezo1, Eea1, Ptger2, Setbp1, Eif3d, Kras, Acaa2, Tbc1d1, Fam76a, C9orf72, Nrdc, Egr3, Socs5, Med16, Sdhb, Papola, Stk39, Reep3, Faap20, Pxylp1, Ints6l, Rab6b, Ctso, Gga3,
Zfp513, Ppp1cb, Spp1, Palld, Slc38a1, Pten, Ifngr1, Cpsf6, Atg9a, Supt20, Fam133b, Nckap1l, Dpp8, Cetn2, Larp1b, Add3, Tex30, Cltb, Atg2a, Ilk, Chd2, Snx6, Prorsd1, Dkc1, Snrnp70,
Yipf3, H1f3, Zpr1, Nploc4, Kcnab2, Rbm45, Kif3a, Emb, Hmgcs1, L3mbtl2, Nf2, Zfp317, Rell1, Homer1, Dusp5, Xpo6, Kif11, Atp10a, Fbxl12, Zfp948, Ubr2, Nsrp1, Hes1, Polh, Tasor,
Nt5e, Hnrnpl, Chmp1a, Akr1a1, Cep135, Copb1, Supt7l, Cobll1, Sh3gl1, Vps11, Fanci, Pole, Tmco6, Mbtd1, Prps2, Filip1l, Parp6, Rfx3, Arpc5l, Ccm2, Aspm, Cct7, Cxxc5, Gsn, Atg12,
Tcof1, Creb1, Zfp367, Gmps, Psmc2, Ngdn, Stam2, Psmd10, Sgpl1, Ddb1, Glrx2, Oat, Vps50, Marchf5, Raph1, Eif4b, Plaa, Mxd1, Ptar1, Sec24c, Nipsnap3b, Bcorl1, D030056L22Rik, Ap4e1, Nol10,
Stat1, Eno1, Calcrl, Zbtb20, Trim25, Rap2c, Oga, Tnks2, Ambra1, Git1, Coro1b, Kdm5a, Zfp655, Aurkb, B3gnt2, Nudt19, Ar, Mmut, Hvcn1, Ankrd27, Senp1, Gnb5, Nfil3, Spcs1, Mad2l2,
Dag1, Anxa5, Vps72, Map3k12, Kmt2b, Brca1, Cyp20a1, Myh9, Il2rb, Sf3b1, Dennd2c, Zscan26, Tmem147, Pcbp1, Zmpste24, Uspl1, Ctla4, Btg2, Cep55, Msh3, Xtbd1, Pomk, Gpn2, H2bc8, Rac2,
Eeig1, Gart, Cnot7, Mdm2, Prex1, Heatr5b, Taf5l, Arl6ip1, Fbxl8, Atp13a3, Mast4, Cpne1, Numb, Pdzd11, Srsf5, Kif2c, Sap130, Lpgat1, Ankrd13c, Slc12a7, Akt1, Fbxl14, Gatad2b, Zcchc8, Abca3,
Farsa, Lancl3, Mllt6, Cd48, Klhl21, Atad1, Prr14l, Mcmbp, Kat2b, Crot, Trpc4ap, Ficd, Stx6, Neto2, Vim, Med19, Cox11, Ppm1a, Zbtb41, Panx1, Acsl1, Gopc, Ttc39b, Bri3bp, Impa2,
Rnf26, Bnip3, Ppil4, Nr2c2, Bcas2, Rpl27a, Samd1, Brwd3, Sys1, Rcan3, Eloa, Noc4l, Kif18a, Pnisr, Gpr146, Syvn1, Lsg1, Cdc25b, Nol8, Plin3, Rbm25, Prr12, Abhd17b, Pafah1b2, Arhgap26,
Dnajb4, Ndst1, Zfp445, Hdac3, Ccna2, Kmt2a, Tcf19, Card19, Dock2, Fnbp4, Ftsj3, Trim8, Hpcal1, Cbx8, Eif4e, Rbpj, Osbp, G3bp1, Rbbp5, Rab23, Man1a, Rab11b, Tmem97, Vamp2, Camta2,
mt-Nd1, Mapkap1, Ogt, Spast, Togaram1, Usp47, Fbxo34, Pkn1, Nup62, N4bp1, Slc7a1, Rph3al, Rpa3, Tnf, Rasa2, Cmpk1, Zfp608, Nrip1, Prkab2, Tmem143, Polr3k, Cops8, Rp2, Slc2a3, Foxj3,
Tmem71, Stag2, Dennd6a, Rragd, Agbl5, Gimap1, Fkrp, Tapbp, Gls, Hivep3, Eif2s3y, Fndc3a, Stradb, Tmem154, Nup35, Arln, Actb, Cnot8, Rgcc, Gpd2, Rora, Tgfbr2, Twf1, Ipo5, Esd,
Npat, Trim44, Msh2, Znrf3, Csnk1g1, Fam161b, Tent4b, Usf3, Tmcc1, Utp6, Khdrbs1, Bag3, Cenpf, Tgoln1, Clptm1, Trim59, Ppp1r16b, Cox20, 1110059E24Rik, Tmem243, Trappc12, Toe1, Myl12a, Ptch1, Clk1,
Uqcrfs1, Ripk1, Ndufb3, Fbxw2, Ptbp2, Dnajb5, P4hb, Ywhag, Afg3l1, Ddx1, Kmt5a, Rc3h2, Pnpt1, Ncoa3, Phactr4, Selenop, Immt, Runx3, Mvk, Tor4a, Hspa4, Samd4b, Numa1, Ung, Vegfa,
Naf1, Mettl18, Slf2, Znrf2, Piwil2, Ypel4, Rhog, Slc9a6, Gna13, Tmx3, Uso1, Dcaf6, Ndufaf6, Arl6ip5, Vps54, Dguok, Myb, Harbi1, Jagn1, Slc20a2, Slirp, Nufip2, Psrc1, Pdlim5, Wdr33,
Wtap, Lrrcc1, Mycbp2, Fry, Zfp598, Tmem179b, Rbm4, Hif1a, Nif3l1, Lemd3, Dnajc1, Golga3, Tmem256, Dock11, Slc49a4, Pura, Zfp451, Smim15, Zfp53, Cdca2, Pdcd1lg2, Adamts6, Whrn, Tmem123, Parp9,
Grn, Jazf1, Ccdc88c, Limk2, Prr11, Ppp2r2d, Ahnak, Alg3, Tmsb10, Cops2, Plxnc1, Ube2j1, Irf2, Zfp770, Pnpla2, Galnt1, Sla, Herpud1, Wdr37, Samsn1, Prdx6, Atm, Taf1, Zfp87, Bkgd,
Irf9, Fyn, Eif4g2, Hmgcl, Cep104, Alkbh5, Zap70, Ndufb5, Cdc37l1, Snx5, Gnb4, Tgs1, Hnrnpm, Wdr36, Pnrc1, Usp18, Mapk9, Rnd3, Ppp3r1, Lamc1, Ncaph2, Katnbl1, Taok3, Rttn, Igsf23,
S100a13, Apbb1ip, Map4k3, Fignl1, Katnal1, Foxp1, Nedd9, Tpm1, Ltn1, Ndufv2, Rnf44, Plk1, Srrm1, Ankrd9, Twsg1, Gm37240, Bod1l, Ids, Mcm3, Gna11, Mfn2, Ostm1, Ccnl1, Ramp3, Rrp1,
Pms2, Pcmtd2, Nagk, Hjurp, Rnf2, Ikzf5, 4930523C07Rik, Mpc2, Bach1, Osm, Actl6a, Skic3, Gxylt1, Ucp2, Dapk3, Ezr, Alcam, Pcf11, Gosr2, Msl2, Ppp2r2a, Mdfic, Clcf1, Dbf4, Cplane1,
H1f5, Atl3, Cblb, Acly, Pank2, Prim2, Parp4, Prpf39, Setd5, Tbc1d8b, Bcl11a, Rpl7l1, Ttll4, Ncoa1, Anp32b, Slc16a3, Usf2, Smyd5, Tmem129, Nfia, Septin1, Rbms1, Cd226, Osgin2, Clcn5,
Coro1a, Cnot6l, Map7d1, Hsf2, Rgs3, Dtl, Zmat5, Abhd8, Hivep2, Vsir, Pde3b, Ralgapa1, Slc17a8, Bsg, Eif1a, Atg14, Psma7, Gpr34, Dbt, Sesn2, Ccdc186, Ttc21b, Eif4e2, Ssu72, Mzt1,
Slc41a2, Hltf, Commd3, Fam114a2, Rbbp6, Fbxo38, Cog4, Ube2q2, AI837181, Fundc1, Trabd, Arih1, Ndufs6, Ddx28, Aars1, Bicd2, Msl3, Map3k13, Ice1, Pxmp2, Dpagt1, Il6st, Ggact, Pja2, Gzmb,
Ppp2r3a, Pkn2, Sin3a, Orc5, Rheb, Plekhm2, Sertad1, Rad51b, Bltp2, Brwd1, Nras, Letmd1, Lims1, Prkch, Bend5, Arhgap1, Tm9sf3, Antxr2, Cnot6, Crtc2, Cep170, G6pc3, Pskh1, Man2c1, Hcfc1,
Gm17190, Atp5f1a, Tnpo2, Sp3, Taf5, Tmem68, Cdk9, Thada, Pkd1, Anks1, Zranb1, Nol11, Mbtps2, Sema4b, Psmf1, Samtor, Ifi35, Zbtb43, Serinc5, Vmn1r66, Gsk3b, Mtln, Tmem203, Klf3, Bahd1,
Plpp5, Ptpn22, Manea, Ash1l, Hadha, Alg8, Rasgrp1, Tcea1, Rasa3, Rhebl1, Ei24, Ogfrl1, Flnb, Zhx1, Mettl21a, Tnfaip3, Ccny, Eif4a1, Kat6a, Smim8, Mief2, Arfgef1, B9d2, Tut4, Cdca7l,
Stc1, Rufy1, Med1, Zbtb2, Klf9, Wwp2, Slc25a25, Mef2d, Tm9sf2, Gba2, Stk11, Cdk16, Dcun1d5, Ipo8, Trim33, Psmb4, Taf1d, Emsy, Aftph, Ncbp3, Ark2c, Rnaseh2a, Cbfb, Malt1, Iws1,
Setd2, Ptpn2, Igf2bp3, Pphln1-ps1, Mapre1, Tfrc, Sfmbt2, Zfpm1, Lmbrd1, Usp12, Zcchc3, Unk, Slamf1, Zmynd8, Abcd1, Scamp2, H13, Mga, Ppp3cc, Kntc1, Marcks, Stx7, Rnf38, Kat6b, Chd8,
Arl5b, Klhl28, Dad1, Zfp26, Gmip, Jade1, Pip5k1b, Tbc1d13, Uxs1, Rnf144b, Lgalsl, Rbm26, Zfyve16, Sec63, Nudcd1, Kmt2c, Ccar1, Phlpp2, Prdm1, Pdia3, Capn7, Ccdc71, Wdcp, Samd8, Ap3b1,
Isg20l2, Hmox1, Cep57, Marcksl1, Zfand6, Abcb8, Lrp10, Vasp, Itpr2, Zc3h12d, Adgre5, Limk1, Ap1g1, Arhgef10, Skic8, Mcu, Fam219b, Helz, Hspa14, Lclat1, Rufy2, Stambpl1, Mtss1, Crebl2, Pwwp3a,
Dhx57, Btf3, Atp11b, Nsmaf, Ppp3ca, Mef2a, Evi2, Fam120b, Prrc2a, Uhmk1, Emc8, Npas2, Fgl2, Hs3st3b1, Arf3, Klc1, Sidt1, Sec24b, Chd3, Lrrc58, Agl, Vps51, Mob3b, Tubb4b, Crk,
Appbp2, Mtrex, Rmnd5b, Nol9, Endod1, Pou2af1, Rab3a, Slc25a37, Rad51c, Slc25a28, Brap, Ccnf, Zdhhc9, Limd2, Elovl5, Znfx1, Stat6, Crtc3, Mms22l, Dnase1l3

Targets supported by HITS-CLIP, qCLASH (6):
Map3k5 Dyrk2 Suz12 Nelfa Ankrd26 Vps13c
